# GO0035970 peptidyl threonine dephosphorylation

Organism: Mus musculus
Source: miEAA, miRWalk GO mature

microRNAs (7):
- mmu-let-7b-5p
- mmu-miR-124-3p
- mmu-miR-136-5p
- mmu-miR-301b-3p
- mmu-miR-324-3p
- mmu-miR-362-5p
- mmu-miR-541-5p
